Disease: cornea plana
Species: Rattus norvegicus
Database: Rat Genome Database disease ontology annotations
Description: A corneal disease that is characterized by a flat cornea where the radius of curvature is less than 43 D.
Identifier: DOID:0060287
Synonyms: flat cornea
Parent terms: is a corneal disease
Child terms with annotated genes: Cornea Plana 2 (1)
Evidence codes: ISS sequence or structural similarity

Genes annotated directly (1):
- Kera (keratocan): ISS from MouseDO
